Thiourea Tasting
Rattus norvegicus, Rat Genome Database disease ontology annotations

Identifier: DOID:9004935
Parent terms: is a Taste Disorders
Evidence codes: ISO sequence orthology

Genes annotated directly (1):
- Tas2r138 (taste receptor, type 2, member 138): ISO from ClinVar; ISO from OMIM
